GOBP_MYELOID_LEUKOCYTE_MEDIATED_IMMUNITY
Mus musculus, MSigDB 2026.2.Mm, GO biological process

myeloid leukocyte mediated immunity

Exact source: GO:0002444

Members (127):
Abr Ace Adora2b Adora3 Anxa3 Arg1 Bcr Btk C3 Card9 Cbl Ccl3 Ccr2 Cd177 Cd300a Cd300lb Cd84 Chga Clnk Crhr1 Ctsg Cx3cr1 Cxcl1 Cxcl5 D6Wsu163e
Dao Ddx1 Ddx21 Dhx36 Dnase1 Dnase1l3 Elane F2 F2rl1 Fcer1a Fcer1g Fcgr1 Fcgr2b Fcgr3 Fcgr4 Fes Fgr Foxf1 Gab2 Gata1 Gata2 Gnai1 Gnaq Gpr15lg Grp
Hmox1 Ighe Ighg1 Ighg2b Ighg2c Ighg3 Ighm Il13 Il13ra2 Il4 Il4ra Irak4 Itgam Itgb2 Itgb2l Jagn1 Kit Kmt2e Lyn Lypd10 Lypd11 Lyst Mavs Milr1 Mpo
Mrgprb1 Mrgprb2 Mrgprx2 Ms4a2 Myd88 Myo1f Ncf1 Ndst2 Nlrp6 Nr4a3 Pcyox1l Pdpk1 Pi4k2a Pla2g3 Pld2 Pomc Pram1 Ptafr Rab44 Rabgef1 Rac2 Rasgrp1 Rigi Scn11a Scnn1b
Sell Slc11a1 Slc18a2 Snap23 Snx4 Sphk2 Spi1 Spon2 Stap1 Stx11 Stx4a Stxbp1 Stxbp2 Stxbp3 Syk Tac1 Ticam1 Traf3ip2 Trem1 Trem3 Tusc2 Tyrobp Unc13d Vamp2 Vamp8
Wdr1 Ywhaz
